Organism: Mus musculus
Source: Enrichr library MGI Mammalian Phenotype 2017
Set type: genes associated with a phenotype

Genes (15):
Bmp4 Chd7 Chrd Fgfr2 Gli3 Kdf1 Lmo4 Lmx1a Lrig3 Nog Pax2 Rnd3 Shank3 Tbx10 Vangl2

Set: MP:0003938 abnormal ear development
